# KEGG_MEDICUS_REFERENCE_MICROTUBULE_PLUS_END_REGULATION_NETWORK

Organism: Homo sapiens
Source: MSigDB 2026.2.Hs, KEGG MEDICUS pathways

Pathway Definition from KEGG: (TUBA+TUBB) == MAPRE1,MAPRE3 == SxlPs,TOGs,CAP-Glys. Microtubule plus end regulation network. Pathway ID: N01836. Pathway type: Reference. Pathway class: nt06541 Cytoskeleton in neurons.

Members (29):
TUBB4B, CLIP1, TUBB8, TUBB2B, CLASP1, TUBA3C, TUBB3, TUBA1B, TUBB4A, APC, TUBA1C, TUBA8, TUBB1, TUBA4A, TUBA3D, APC2, MAPRE3, TUBB, TUBA3E, CLASP2, CKAP5, MAPRE1, MACF1, TUBB2A, DCTN1,
TUBB6, DST, TUBA1A, CLIP2

Exact source: N01836
